Carcinoma
Homo sapiens, Harmonizome dataset HuGE Navigator Gene-Phenotype Associations

A cell type cancer that has_material_basis_in abnormally proliferating cells derives_from epithelial cells. (Human Disease Ontology, DOID_305)

Set type: phenotype
Association: gene-phenotype associations by automated GWAS curation
Measurement: genetic association by text-mining

Genes (459):
ABCB1 ABCC1 ABCC2 ABCC4 ABO ABRAXAS1 ACE ACTN4 ADAMTS9 ADH1B ADH1C ADIPOQ ADIPOR1 AFP AGER AK3 AKT1 AKT1S1 ALDH1A1 ALDH2 ALDH3A1 ANKRD63 APC APEX1 AR
ARNT ATG5 ATM AURKA AURKB B3GNT3 BACH2 BARD1 BCL2 BIRC5 BMP4 BRAF BRCA1 BRCA2 BRIP1 C1QA C1QTNF6 CA11 CA9 CABLES1 CABLES2 CAMK1D CASP14 CASP8 CASP9
CAV1 CBR3 CBS CCDC6 CCL2 CCL5 CCND1 CDC14A CDC37L1 CDH1 CDH17 CDK1 CDK12 CDKAL1 CDKN1A CDKN1B CDKN2A CDKN2B CETN3 CHEK1 CHEK2 CLASP1 CLEC16A CLPTM1L CNR1
CNTN1 CNTRL CNTROB COLCA1 COMT CTCFL CTLA4 CTNNB1 CTSH CXCL12 CXCL8 CXCR2 CYP17A1 CYP19A1 CYP1A1 CYP1A2 CYP1B1 CYP24A1 CYP27B1 CYP2A13 CYP2B6 CYP2C19 CYP2C9 CYP2D6 CYP2E1
CYP2R1 CYP3A4 CYP3A5 CYP7B1 DDIT4 DDIT4L DIO1 DIO2 DIRC3 DLC1 DNMT3B DOCK10 DOCK5 DPYD EGF EGFR EIF4EBP2 ENDOU EP300 EPHX1 ERBB2 ERBB3 ERBB4 ERCC1 ERCC2
ERCC4 ERCC5 ERCC6 ESPL1 ESR1 ESR2 FADS1 FADS2 FAM228B FAM3B FAS FASLG FBXL7 FCGR2A FCGR3A FEN1 FGA FGFR3 FGFR4 FOXE1 FOXP4 FTO FUT2 FUT3 FUT6
GABBR1 GADD45A GADD45B GADD45G GALNT2 GDF15 GNAS GPRC6A GPSM2 GPX3 GSK3B GSTA1 GSTM1 GSTO1 GSTO2 GSTP1 GSTT1 HFE HGF HHEX HLA-A HLA-B HLA-C HLA-DPA1 HLA-DPB1
HLA-DQA1 HLA-DQB1 HLA-DQB2 HLA-DRB1 HLA-E HLA-F HMGA2 HNF1B HRAS HSD17B1 HSPA1B HSPA1L IDE IDH1 IFIH1 IFNG IFNGR1 IGBP1 IGF1 IGF1R IGF2BP2 IGFBP1 IGFBP3 IGKC IL10
IL17F IL18 IL1A IL1B IL1R1 IL1RN IL2 IL21 IL22 IL22RA1 IL23R IL2RA IL6 INS INSR IRAK1 IRS1 IRS2 ITPR2 JAK2 JAM3 JAZF1 KAT2B KCNJ11 KCNQ1
KDR KIF11 KIT KLK12 KLK15 KLK3 KRAS LAMA5 LAMB3 LAPTM4B LDAH LEP LEPR LSM6 MAP4K3 MAPK1 MAPK14 MAPKAP1 MAPKAPK2 MCM2 MCM3 MCM7 MDM2 MDM4 MGMT
MIR146A MIR149 MIR196A2 MIR218-2 MIR27A MIR499A MLH1 MLST8 MMP1 MMP2 MMP3 MMP7 MMP9 MNAT1 MPO MPP1 MRE11 MSH2 MSH6 MT-TC MT-TD MT-TL2 MT-TR MT-TS1 MT-TT
MTHFR MTOR MTR MUC1 MUC6 MUTYH MYD88 MYNN MYRF NAA25 NAT1 NAT2 NBN NEK11 NEK6 NF1 NFKB1 NKX2-1 NLK NOS3 NOTCH2 NQO1 NQO2 NR1I2 NR4A2
NR5A2 NRAS NRG1 NUF2 ODC1 OGG1 PAK2 PAK6 PALB2 PARP1 PDGFRA PDPK1 PGR PIK3C2A PIK3C2B PIK3C2G PIK3C3 PIK3CA PIK3CB PIK3CD PIK3CG PIK3R1 PIK3R2 PIK3R3 PIK3R4
PIK3R5 PIN1 PIP4K2C PLIN4 PMS2 POLB POLR1G POU2AF3 PPARG PPFIBP1 PPIAP29 PPIP5K1 PPP1R13L PPP2CA PPP2R1A PRKAA1 PRKAA2 PRKAB1 PRKAB2 PRKACB PRKAG1 PRKAG2 PRKAG3 PRKCI PRKCQ
PRPF4 PSCA PSMB8 PSMB9 PTEN PTGS2 PTPN2 PTPN22 PTPRJ PTPRT RAB10 RAD51 RAD51C RAD51D RAD52 RASAL1 RASSF1 RASSF2 RASSF4 RASSF6 RB1 RET RFX6 RHEB RHOA
RHOB RHPN2 RICTOR RNR2 RPS6KA1 RPS6KA2 RPS6KA3 RPS6KA4 RPS6KA5 RPS6KA6 RPS6KB1 RPS6KB2 RPTOR RUNX1T1 SCN8A SCYL3 SEM1 SEPTIN11 SEPTIN6 SERPINA5 SH3GLB1 SHBG SIK3 SKP2 SLC30A8
SLC38A4 SMAD4 SMAD7 SNRPB SOD2 SOX5 SPP1 SRD5A2 SRGAP1 STIM1 STK11 STK4 SULT1A1 TACC2 TAP2 TCF7L2 TERC TERT TGFB1 TGFBR1 THADA THBS1 TLR1 TLR10 TLR4
TLR6 TLR9 TNF TNFRSF10A TNKS TOP2A TP53 TP53BP1 TP53BP2 TP63 TP73 TPT1 TRAF6 TSC1 TSC2 TSPAN8 TYMS UGT1A1 UGT2B7 UMPS USP7 VDR VEGFA WBP2NL WDR3
WFS1 XPC XPO1 XRCC1 XRCC2 XRCC3 YPEL2 YWHAG ZC2HC1C
